4-hydroxy-3-methoxy-5-polyprenylbenzoate decarboxylase activity
Candida albicans SC5314, Gene Ontology annotations

Catalysis of the reaction: a 4-hydroxy-3-methoxy-5-(all-trans-polyprenyl)benzoate + H+ = a 2-methoxy-6-(all-trans-polyprenyl)phenol + CO2.

Identifier: GO:0120539
Parent terms: is a carboxy-lyase activity
Aspect: molecular function
Evidence codes: IBA biological aspect of ancestor

Genes annotated directly (1):
- COQ4 (ubiquinone biosynthesis protein): enables, IBA
